clathrin coat of endocytic vesicle
Rattus norvegicus, Gene Ontology annotations

A clathrin coat found on an endocytic vesicle.

Identifier: GO:0030128
Synonyms: clathrin coat of endocytotic vesicle
Parent terms: is a clathrin vesicle coat; part of clathrin-coated endocytic vesicle membrane
Child terms with annotated genes: AP-2 adaptor complex (12)
Aspect: cellular component
Evidence codes: IDA direct assay

Genes annotated directly (1):
- Epn2 (epsin 2): part of, IDA PMID:10567358

Further genes annotated to more specific terms (12):
- Ap2a1 (adaptor related protein complex 2 subunit alpha 1)
- Ap2a2 (adaptor related protein complex 2 subunit alpha 2)
- Ap2b1 (adaptor related protein complex 2 subunit beta 1)
- Ap2m1 (adaptor related protein complex 2 subunit mu 1)
- Ap2s1 (adaptor related protein complex 2 subunit sigma 1)
- Btbd8 (BTB domain containing 8)
- Eps15 (epidermal growth factor receptor pathway substrate 15)
- Sgip1 (SH3GL interacting endocytic adaptor 1)
- Slc18a3 (solute carrier family 18 member A3)
- Ston1 (stonin 1)
- Ston2 (stonin 2)
- Tbc1d5 (TBC1 domain family, member 5)
